PD238095
Homo sapiens, Probes & Drugs

Targets (7):
- CDK12 (cyclin dependent kinase 12): cellular pActivity 7.3
- CCNT1 (cyclin T1): cellular pActivity 7.64
- CCNE1 (cyclin E1): cellular pActivity 8.4
- CDK13 (cyclin dependent kinase 13): cellular pActivity 7.66
- CDK9 (cyclin dependent kinase 9): cellular pActivity 7.64
- CDK2 (cyclin dependent kinase 2): cellular pActivity 8.4
- CCNK (cyclin K): cellular pActivity 7.3
